# regulation of Wnt signaling pathway, planar cell polarity pathway

Organism: Xenopus laevis
Source: Gene Ontology annotations
Aspect: biological process
Evidence codes: IMP mutant phenotype

Any process that modulates the frequency, rate or extent of Wnt signaling pathway, planar cell polarity pathway.

Genes annotated directly (2):
- spef1.S (sperm flagellar 1 S homeolog): acts upstream of or within, IMP PMID:29514918
- nphp3.L (nephronophthisis 3 (adolescent) L homeolog): acts upstream of or within, IMP PMID:18371931

Identifier: GO:2000095
Synonyms: regulation of PCP pathway; regulation of Wnt receptor signaling pathway, planar cell polarity pathway; regulation of Wnt receptor signalling pathway, planar cell polarity pathway; regulation of Wnt-activated signaling pathway, planar cell polarity pathway
Parent terms: is a regulation of non-canonical Wnt signaling pathway
Regulates: regulates Wnt signaling pathway, planar cell polarity pathway
